NEUROG2 (neurogenin 2)
Homo sapiens, ChEA3 tissue library, lymphatic

Content: genes co-expressed with the factor in samples of this tissue

Co-expressed genes (300):
IGHVII-60-1, NKX6-3, LIPI, POU2AF2, RBMY1A3P, SERPINA9, RGS21, CTD-2557P19.4, SERPINA12, MYBPC1, APOBEC1, ANKRD34B, IBSP, RP11-433C9.3, TBXT, HIRAP1, TRBV29OR9-2, RP11-49G2.4, DUSP29, MS4A12, RP11-1053O12.1, RPL32P9, CCDC140, AC010141.8, NMU,
RASGRF1, VCX, XXBAC-BPG248L24.10, RP11-228G3.1, GNG13, CCDC85A, HIGD1AP10, RP11-398A8.2, IGHD3-16, RP11-359P18.1, VDAC1P9, MEF2B, RP11-486O13.5, CEND1, CAMK2B, LSAMP, RPS6P23, CHRNA1, SH3GL2, DEFB117, RBMY2HP, PHF6, ARX, RP11-349G13.2, MYBPH,
MMP11, CBX3P6, IGLJ5, MMP3, PIP, KCNJ11, FAM184A, BTNL2, IRAG2, RP11-461O14.3, USP2, FANCA, SERPINA2, IGLV3-7, RP1-161N10.1, FMN2, HMCES, PXDNL, CFAP20DC, ESPNP, RPL23AP94, IGHD2-2, CORO6, MAG, RP11-139G7.1,
RP11-216P6.2, RPS29P2, RGS13, CCDC110, KCNN3, XIRP1, REEP2, SLC8A3, ZNF215, RBMXL2, WNT10A, TBX10, WNT2, GALNT14, XKRX, SLC6A5, GNAO1, MAP3K7CL, ACY3, TTTY25P, COL11A1, TCEAL5, PLPP4, PRKCD, TEX19,
FGD6, SRMS, ANGPTL6, CH507-236L23.4, IGLJ4, RP11-104D21.1, IGKV2OR2-2, EGR4, POU3F1, AC007322.1, CALHM3, LRRC9, GPR137B, ELL3, PARP1, PDCL2, IGKV2-23, FAM194C, HMX1, AC007274.5, BIK, ZNF280A, RP11-673C5.1, IL17C, LINC03040,
KLHL6, CHAT, SH2B2, AC098828.3, MARCKSL1, AFF2, CH507-9B2.1, RBMY1D, HMGB1P1, RASSF6, RP1-96H9.5, MAPK10, DTX1, MS4A13, E2F5, TMEM74, SPRED2, RP11-848P1.7, IGHV3-29, FCRLB, SLBP, METAP2, POLR3KP2, HSPA7, CD83,
IGHD2-8, HMX2, WASF5P, RP11-398A8.1, SHOX2, SPMIP7, B4GALT6, MYF5, IGLV10-67, TRAF4, GFY, SIAH2, MYF6, SCG2, NANS, RMI2, RP11-216L13.21, RP11-30H9.1, TCEA1, MAP6, MMP2, RP11-798K23.5, ASPN, DNAJA4, RNF183,
HSPA6, MELTF, E2F1, LRRC15, IL40, RP11-155G14.1, FEZ1, IGKV2D-23, RFTN1, BASP1, IER5, HMGN1, GPC5, AC018892.8, NRGN, CES5A, C5orf46, CCDC88A, RP13-577H12.3, MTUS2, CLDN23, C19orf84, RBBP7, HSPD1P18, NUGGC,
NLK, PAQR4, DEF8, PLAU, ABTB2, RP11-399D15.1, HLA-DMA, IL31, RAB3GAP2, SLCO4A1, GCSAM, ACTRT3, H2BW2, IGLC4, STXBP6, IGHE, IGHD3-3, VGLL4, AC073415.2, HSPA1B, RBM11, RRAS2, NLRP4, IGLJ1, HSPD1,
ACTN2, FAM81A, HSPA1A, MTCYBP21, USP32P2, ATP6V1C2, IL37, H2AX, MMP13, TAL2, ALOXE3, CDT1, AP003385.2, DBIP2, ASAP3, CTA-246H3.8, TLR9, WEE1, TRIM26, RPRM, FBXO10, RGL3, MRPL48P1, COL1A1, PRELID3BP11,
TENM1, RP11-330H6.5, RP11-125A15.3, RASAL1, XXBAC-BPG116M5.17, CCL18, HDAC1, RCCD1, MAGEF1, RP11-811I15.1, ODAD3, SPINDOC, ASB13, IGHVIII-20-2, IGHVII-31-1, EYA2, ARSI, DNAJB1, LL0XNC01-240C2.1, NAB2, PHF19, CTD-2547E10.3, OCSTAMP, CENPU, DHFRP2,
RAC1P8, TNNI1, SOST, NOTCH4, CD22, ADAMTS14, EGR3, IGKV3-11, MDFIC, AC011515.2, FNDC11, RP13-346H10.2, HLA-DRA, SGPP1, MTND6P21, SNX18P27, DGAT2L6, MSGN1, POU4F1, MNX1, PRAMENP, MAFA, RP11-746M1.2, HIVEP3, FBXL14
